Gene list: FGF21
Species: Homo sapiens
Database: Harmonizome dataset Pathway Commons Protein-Protein Interactions
Description: fibroblast growth factor 21. The protein encoded by this gene is a member of the fibroblast growth factor (FGF) family. FGF family members possess broad mitogenic and cell survival activities and are involved in a variety of biological processes including embryonic development, cell growth, morphogenesis, tissue repair, tumor growth and invasion. The function of this growth factor has not yet been determined. [provided by RefSeq, Jul 2008] (NCBI Entrez Gene Database, 26291)
Link: http://www.ncbi.nlm.nih.gov/gene/26291
Set type: interacting protein
Association: protein-protein associations from low-throughput or high-throughput protein-protein interaction data
Measurement: association by data aggregation

Genes (6):
- CDC25A (cell division cycle 25A)
- CDH7 (cadherin 7)
- ELAVL1 (ELAV like RNA binding protein 1)
- KLB (klotho beta)
- MAPK7 (mitogen-activated protein kinase 7)
- NEDD4 (NEDD4 E3 ubiquitin protein ligase)
